intracellular protein transport (GO:0006886) (part 1 of 2)
Homo sapiens, miEAA, GO Annotations indirect mature

microRNAs (1757):
hsa-miR-550a-5p, hsa-miR-153-5p, hsa-miR-181b-5p, hsa-miR-4279, hsa-miR-761, hsa-miR-1305, hsa-miR-4265, hsa-miR-4484, hsa-miR-1252-5p, hsa-miR-8078, hsa-miR-4769-5p, hsa-miR-497-5p, hsa-miR-4309, hsa-miR-7977, hsa-miR-450a-2-3p, hsa-miR-1827, hsa-miR-4263, hsa-miR-1185-1-3p, hsa-miR-7162-3p, hsa-miR-1910-3p, hsa-miR-4316, hsa-miR-4728-5p, hsa-miR-376a-5p, hsa-miR-615-5p, hsa-miR-6507-3p,
hsa-miR-4766-5p, hsa-miR-5703, hsa-miR-656-3p, hsa-miR-769-5p, hsa-miR-874-3p, hsa-miR-5581-5p, hsa-miR-4314, hsa-miR-185-3p, hsa-miR-371a-3p, hsa-miR-6851-3p, hsa-miR-6792-3p, hsa-miR-3152-5p, hsa-miR-4668-5p, hsa-miR-608, hsa-miR-7108-3p, hsa-miR-1909-3p, hsa-miR-8085, hsa-miR-3173-5p, hsa-miR-4422, hsa-miR-4292, hsa-miR-4262, hsa-miR-5580-3p, hsa-miR-3164, hsa-miR-548c-5p, hsa-miR-6771-5p,
hsa-miR-455-5p, hsa-miR-301b-3p, hsa-miR-4709-5p, hsa-miR-378a-5p, hsa-miR-95-3p, hsa-miR-153-3p, hsa-miR-4297, hsa-miR-26b-3p, hsa-miR-4296, hsa-miR-5690, hsa-miR-1207-5p, hsa-miR-7154-3p, hsa-miR-4770, hsa-miR-127-5p, hsa-miR-6509-5p, hsa-miR-4433a-3p, hsa-miR-3126-5p, hsa-miR-8060, hsa-miR-1295b-3p, hsa-miR-548au-3p, hsa-miR-1306-5p, hsa-miR-5688, hsa-miR-1295b-5p, hsa-miR-126-5p, hsa-miR-4776-3p,
hsa-miR-4467, hsa-miR-942-5p, hsa-miR-6821-3p, hsa-miR-4763-5p, hsa-miR-450b-5p, hsa-miR-320b, hsa-miR-7703, hsa-miR-3149, hsa-miR-6734-3p, hsa-miR-345-3p, hsa-miR-8054, hsa-miR-6780a-5p, hsa-miR-6789-3p, hsa-miR-6894-5p, hsa-miR-2682-5p, hsa-miR-4329, hsa-miR-6770-5p, hsa-miR-6885-5p, hsa-miR-551a, hsa-miR-3159, hsa-miR-133b, hsa-miR-3123, hsa-miR-4455, hsa-miR-206, hsa-miR-3128,
hsa-miR-484, hsa-miR-5693, hsa-miR-527, hsa-miR-1272, hsa-miR-425-5p, hsa-miR-4312, hsa-miR-548x-3p, hsa-miR-510-3p, hsa-miR-655-5p, hsa-miR-195-5p, hsa-miR-4501, hsa-miR-3605-5p, hsa-miR-202-5p, hsa-miR-3065-5p, hsa-miR-320c, hsa-miR-548av-5p, hsa-miR-5011-5p, hsa-miR-508-5p, hsa-miR-222-3p, hsa-miR-5001-3p, hsa-miR-487a-3p, hsa-miR-5589-5p, hsa-miR-3150b-5p, hsa-miR-3616-3p, hsa-miR-24-2-5p,
hsa-miR-300, hsa-miR-4488, hsa-miR-1258, hsa-miR-20b-5p, hsa-miR-4666a-3p, hsa-miR-766-5p, hsa-miR-6512-3p, hsa-miR-4471, hsa-miR-449b-5p, hsa-miR-495-5p, hsa-miR-4729, hsa-miR-6827-3p, hsa-miR-4669, hsa-miR-6794-5p, hsa-miR-541-3p, hsa-miR-1247-3p, hsa-miR-541-5p, hsa-miR-660-3p, hsa-miR-3192-5p, hsa-miR-609, hsa-miR-17-3p, hsa-miR-7159-3p, hsa-miR-6818-5p, hsa-miR-27a-3p, hsa-miR-382-5p,
hsa-miR-1248, hsa-miR-10a-5p, hsa-miR-567, hsa-miR-650, hsa-miR-3137, hsa-miR-4742-5p, hsa-miR-324-5p, hsa-miR-613, hsa-miR-548v, hsa-miR-5008-5p, hsa-miR-6506-5p, hsa-miR-6817-5p, hsa-miR-3178, hsa-miR-101-5p, hsa-let-7f-2-3p, hsa-miR-342-3p, hsa-miR-548ad-5p, hsa-miR-130a-3p, hsa-miR-7151-3p, hsa-miR-6892-3p, hsa-let-7c-3p, hsa-miR-6831-5p, hsa-miR-5092, hsa-miR-7106-5p, hsa-miR-6090,
hsa-miR-4783-3p, hsa-miR-3176, hsa-miR-510-5p, hsa-miR-376a-3p, hsa-miR-8073, hsa-miR-423-5p, hsa-miR-205-3p, hsa-miR-7-2-3p, hsa-miR-6809-3p, hsa-miR-582-5p, hsa-miR-1238-5p, hsa-miR-20a-3p, hsa-miR-520a-5p, hsa-miR-6739-3p, hsa-miR-5699-3p, hsa-miR-4261, hsa-miR-634, hsa-miR-6835-3p, hsa-miR-6772-5p, hsa-miR-183-5p, hsa-miR-3153, hsa-miR-548ay-5p, hsa-miR-4766-3p, hsa-miR-760, hsa-miR-6777-3p,
hsa-miR-365b-5p, hsa-miR-337-3p, hsa-miR-145-5p, hsa-miR-6847-5p, hsa-miR-4646-3p, hsa-miR-3121-3p, hsa-miR-574-5p, hsa-miR-6875-5p, hsa-miR-935, hsa-miR-641, hsa-miR-4659a-5p, hsa-miR-4519, hsa-miR-4450, hsa-miR-6511a-5p, hsa-miR-5088-3p, hsa-miR-4258, hsa-miR-5586-5p, hsa-miR-19b-2-5p, hsa-miR-1914-3p, hsa-miR-362-3p, hsa-miR-3185, hsa-miR-34c-5p, hsa-miR-365a-3p, hsa-miR-129-5p, hsa-miR-8079,
hsa-miR-4306, hsa-miR-3973, hsa-miR-3942-5p, hsa-miR-6165, hsa-miR-520e-3p, hsa-miR-548am-3p, hsa-miR-1976, hsa-miR-1224-3p, hsa-miR-892c-5p, hsa-miR-548bb-3p, hsa-miR-323a-5p, hsa-miR-186-5p, hsa-miR-22-5p, hsa-miR-4716-3p, hsa-miR-621, hsa-miR-374c-5p, hsa-miR-125a-3p, hsa-miR-1279, hsa-miR-151b, hsa-miR-5193, hsa-miR-5190, hsa-miR-134-5p, hsa-miR-4464, hsa-miR-4639-5p, hsa-miR-6810-3p,
hsa-miR-4443, hsa-miR-548w, hsa-miR-6868-5p, hsa-miR-1297, hsa-miR-155-3p, hsa-miR-7112-5p, hsa-miR-6781-5p, hsa-miR-6842-5p, hsa-miR-8062, hsa-miR-4271, hsa-miR-4327, hsa-miR-4788, hsa-miR-7843-3p, hsa-miR-216a-5p, hsa-miR-526a-5p, hsa-miR-136-3p, hsa-miR-205-5p, hsa-miR-372-3p, hsa-miR-30d-5p, hsa-miR-4759, hsa-miR-4652-5p, hsa-miR-551b-3p, hsa-miR-9500, hsa-miR-16-5p, hsa-miR-5089-5p,
hsa-miR-1206, hsa-miR-7160-5p, hsa-miR-1282, hsa-miR-520a-3p, hsa-miR-302a-3p, hsa-miR-610, hsa-miR-3941, hsa-miR-6868-3p, hsa-miR-1203, hsa-miR-4423-3p, hsa-miR-4644, hsa-miR-4267, hsa-miR-7159-5p, hsa-miR-873-5p, hsa-miR-4285, hsa-miR-7976, hsa-miR-4711-5p, hsa-miR-6728-5p, hsa-miR-143-5p, hsa-miR-5194, hsa-miR-4687-3p, hsa-miR-519d-5p, hsa-miR-6738-3p, hsa-miR-519d-3p, hsa-miR-3977,
hsa-miR-4735-5p, hsa-miR-574-3p, hsa-miR-4646-5p, hsa-miR-4723-5p, hsa-miR-758-3p, hsa-miR-152-3p, hsa-miR-4635, hsa-miR-8064, hsa-miR-4764-3p, hsa-miR-193b-3p, hsa-miR-7161-5p, hsa-miR-4536-3p, hsa-miR-30a-3p, hsa-miR-520d-5p, hsa-miR-6776-5p, hsa-miR-499b-3p, hsa-miR-125a-5p, hsa-miR-4640-5p, hsa-miR-4255, hsa-miR-1293, hsa-miR-198, hsa-miR-6727-3p, hsa-miR-3129-5p, hsa-miR-3065-3p, hsa-miR-549a-3p,
hsa-miR-658, hsa-miR-214-5p, hsa-miR-3183, hsa-miR-3975, hsa-miR-4451, hsa-miR-18a-5p, hsa-miR-552-3p, hsa-miR-4538, hsa-miR-4633-3p, hsa-miR-383-5p, hsa-miR-3612, hsa-miR-493-5p, hsa-miR-6744-3p, hsa-miR-3671, hsa-miR-4659b-5p, hsa-miR-429, hsa-miR-4778-5p, hsa-miR-181c-3p, hsa-miR-543, hsa-miR-4524b-3p, hsa-miR-203b-3p, hsa-miR-4642, hsa-miR-3163, hsa-miR-518a-5p, hsa-miR-770-5p,
hsa-miR-181d-5p, hsa-miR-378a-3p, hsa-miR-4673, hsa-miR-6717-5p, hsa-miR-1909-5p, hsa-miR-4317, hsa-miR-6790-5p, hsa-miR-208b-3p, hsa-miR-8055, hsa-miR-6834-5p, hsa-miR-3920, hsa-miR-625-5p, hsa-miR-4747-3p, hsa-miR-6516-3p, hsa-miR-486-5p, hsa-miR-3679-5p, hsa-miR-4760-3p, hsa-miR-506-3p, hsa-miR-3116, hsa-miR-7153-5p, hsa-miR-1324, hsa-miR-766-3p, hsa-miR-548as-3p, hsa-miR-519e-5p, hsa-miR-2682-3p,
hsa-miR-593-3p, hsa-let-7f-1-3p, hsa-miR-4676-3p, hsa-miR-92a-1-5p, hsa-miR-4789-5p, hsa-miR-4436a, hsa-miR-8089, hsa-miR-299-3p, hsa-miR-1910-5p, hsa-miR-1226-3p, hsa-miR-561-5p, hsa-miR-6879-3p, hsa-miR-6748-5p, hsa-miR-1237-5p, hsa-miR-3135b, hsa-miR-6867-3p, hsa-miR-208b-5p, hsa-miR-590-5p, hsa-miR-4448, hsa-miR-4728-3p, hsa-miR-6887-5p, hsa-miR-4698, hsa-miR-6826-5p, hsa-miR-3942-3p, hsa-miR-548ar-5p,
hsa-miR-7152-5p, hsa-miR-889-3p, hsa-miR-6767-3p, hsa-miR-6842-3p, hsa-miR-938, hsa-miR-1343-5p, hsa-miR-670-5p, hsa-miR-4786-5p, hsa-miR-22-3p, hsa-miR-4656, hsa-miR-1182, hsa-miR-7155-3p, hsa-miR-15a-5p, hsa-miR-448, hsa-miR-6086, hsa-miR-4777-5p, hsa-miR-579-3p, hsa-miR-377-5p, hsa-miR-4264, hsa-miR-524-5p, hsa-miR-4287, hsa-miR-4712-3p, hsa-miR-376a-2-5p, hsa-miR-31-3p, hsa-miR-4753-3p,
hsa-miR-5584-3p, hsa-miR-3657, hsa-miR-548am-5p, hsa-miR-3912-5p, hsa-miR-1295a, hsa-miR-645, hsa-miR-1286, hsa-miR-6768-5p, hsa-miR-3691-3p, hsa-miR-488-3p, hsa-miR-324-3p, hsa-miR-4638-5p, hsa-miR-4489, hsa-miR-15b-5p, hsa-miR-548ao-5p, hsa-miR-4758-5p, hsa-miR-410-3p, hsa-miR-1913, hsa-miR-6856-5p, hsa-miR-6851-5p, hsa-miR-5582-5p, hsa-miR-4425, hsa-miR-4453, hsa-miR-7114-3p, hsa-miR-3926,
hsa-miR-6864-3p, hsa-miR-27a-5p, hsa-miR-5787, hsa-miR-647, hsa-miR-623, hsa-miR-6758-3p, hsa-miR-4719, hsa-miR-4722-5p, hsa-miR-4436b-3p, hsa-miR-6763-5p, hsa-miR-3117-3p, hsa-miR-8068, hsa-miR-451b, hsa-miR-4797-5p, hsa-miR-29b-2-5p, hsa-miR-4660, hsa-miR-340-5p, hsa-miR-6895-3p, hsa-miR-199a-3p, hsa-miR-21-3p, hsa-miR-500a-5p, hsa-miR-6758-5p, hsa-miR-6764-5p, hsa-miR-6861-3p, hsa-miR-4525,
hsa-miR-331-3p, hsa-miR-32-5p, hsa-miR-548j-5p, hsa-miR-381-3p, hsa-miR-3924, hsa-miR-3615, hsa-miR-4695-3p, hsa-miR-3682-3p, hsa-miR-6859-5p, hsa-miR-548aq-5p, hsa-miR-5589-3p, hsa-miR-544a, hsa-miR-582-3p, hsa-miR-6071, hsa-miR-6811-3p, hsa-miR-1343-3p, hsa-miR-340-3p, hsa-miR-518c-5p, hsa-miR-4667-5p, hsa-miR-490-3p, hsa-miR-4517, hsa-miR-6513-3p, hsa-miR-3191-5p, hsa-miR-4524a-5p, hsa-miR-5192,
hsa-miR-124-5p, hsa-miR-3714, hsa-miR-6757-5p, hsa-miR-520h, hsa-miR-6793-5p, hsa-miR-1972, hsa-miR-6888-5p, hsa-miR-548t-5p, hsa-miR-6734-5p, hsa-miR-548at-3p, hsa-miR-499b-5p, hsa-miR-1261, hsa-miR-4740-3p, hsa-miR-7109-5p, hsa-miR-200c-3p, hsa-miR-370-5p, hsa-miR-6134, hsa-miR-6796-3p, hsa-miR-141-3p, hsa-miR-4536-5p, hsa-miR-107, hsa-miR-5698, hsa-miR-659-3p, hsa-miR-6737-5p, hsa-miR-6739-5p,
hsa-miR-573, hsa-miR-603, hsa-miR-8052, hsa-miR-2278, hsa-miR-6131, hsa-miR-5191, hsa-miR-3160-3p, hsa-miR-4308, hsa-miR-4469, hsa-miR-920, hsa-miR-151a-5p, hsa-miR-144-3p, hsa-miR-580-5p, hsa-miR-3165, hsa-miR-518e-5p, hsa-miR-3199, hsa-miR-6858-5p, hsa-miR-4783-5p, hsa-miR-1277-5p, hsa-miR-4499, hsa-miR-4683, hsa-miR-371b-3p, hsa-let-7b-3p, hsa-miR-188-3p, hsa-miR-6874-5p,
hsa-miR-4723-3p, hsa-miR-6718-5p, hsa-miR-28-3p, hsa-miR-548y, hsa-miR-100-5p, hsa-miR-140-5p, hsa-let-7g-5p, hsa-miR-4774-3p, hsa-miR-520c-5p, hsa-miR-374b-3p, hsa-miR-598-3p, hsa-miR-4438, hsa-miR-4293, hsa-miR-548ar-3p, hsa-miR-499a-3p, hsa-miR-3160-5p, hsa-miR-25-3p, hsa-miR-503-5p, hsa-miR-6883-3p, hsa-miR-34a-3p, hsa-miR-6761-3p, hsa-miR-4431, hsa-miR-4720-3p, hsa-miR-6732-5p, hsa-miR-30c-5p,
hsa-miR-1184, hsa-miR-3127-5p, hsa-miR-374a-3p, hsa-miR-194-5p, hsa-miR-200b-5p, hsa-miR-520f-3p, hsa-miR-192-5p, hsa-miR-148a-5p, hsa-miR-4284, hsa-miR-3158-5p, hsa-miR-4749-3p, hsa-miR-6731-3p, hsa-miR-4326, hsa-miR-4254, hsa-miR-5590-5p, hsa-miR-665, hsa-miR-4692, hsa-miR-4477a, hsa-miR-652-3p, hsa-miR-7156-3p, hsa-miR-7847-3p, hsa-miR-378j, hsa-miR-4418, hsa-miR-7-5p, hsa-miR-4640-3p,
hsa-miR-664b-3p, hsa-miR-485-3p, hsa-miR-514b-5p, hsa-miR-4478, hsa-miR-940, hsa-miR-26a-2-3p, hsa-miR-4733-5p, hsa-miR-103a-3p, hsa-miR-4274, hsa-miR-1200, hsa-miR-1178-3p, hsa-miR-2467-3p, hsa-miR-363-5p, hsa-miR-6849-3p, hsa-miR-3182, hsa-miR-18a-3p, hsa-miR-4713-5p, hsa-miR-4725-3p, hsa-miR-6890-3p, hsa-miR-654-5p, hsa-miR-409-5p, hsa-miR-514a-5p, hsa-miR-4795-5p, hsa-miR-3679-3p, hsa-miR-586,
hsa-miR-1180-5p, hsa-miR-6836-5p, hsa-miR-6852-5p, hsa-miR-200a-3p, hsa-miR-6778-3p, hsa-miR-4534, hsa-miR-6806-3p, hsa-miR-181c-5p, hsa-miR-526b-3p, hsa-miR-558, hsa-miR-3662, hsa-miR-4999-3p, hsa-miR-6511a-3p, hsa-miR-587, hsa-miR-4645-5p, hsa-miR-4650-3p, hsa-miR-365a-5p, hsa-miR-4769-3p, hsa-miR-769-3p, hsa-miR-181b-2-3p, hsa-miR-6724-5p, hsa-miR-5047, hsa-miR-4298, hsa-miR-4781-3p, hsa-miR-4695-5p,
hsa-miR-6766-5p, hsa-miR-6838-5p, hsa-miR-8082, hsa-miR-6797-5p, hsa-miR-3664-5p, hsa-miR-30b-5p, hsa-miR-4424, hsa-miR-215-5p, hsa-let-7f-5p, hsa-miR-561-3p, hsa-miR-4736, hsa-miR-8075, hsa-miR-3144-3p, hsa-miR-6782-3p, hsa-miR-3667-3p, hsa-miR-4665-5p, hsa-miR-1236-3p, hsa-miR-548ad-3p, hsa-miR-4420, hsa-miR-33b-3p, hsa-miR-483-3p, hsa-miR-548ap-3p, hsa-miR-6793-3p, hsa-miR-196a-5p, hsa-miR-519e-3p,
hsa-miR-520g-3p, hsa-miR-297, hsa-miR-6804-3p, hsa-miR-128-1-5p, hsa-miR-6729-3p, hsa-miR-7156-5p, hsa-miR-3145-5p, hsa-miR-4487, hsa-miR-421, hsa-miR-548f-5p, hsa-miR-378c, hsa-miR-4801, hsa-miR-6074, hsa-miR-6814-5p, hsa-miR-2276-5p, hsa-miR-6820-3p, hsa-miR-34b-5p, hsa-miR-601, hsa-miR-6511b-3p, hsa-miR-25-5p, hsa-miR-133a-5p, hsa-miR-148b-3p, hsa-miR-1301-5p, hsa-miR-130b-3p, hsa-miR-1287-5p,
hsa-miR-5100, hsa-miR-1292-3p, hsa-miR-4272, hsa-miR-363-3p, hsa-miR-199b-3p, hsa-miR-1911-5p, hsa-miR-4653-3p, hsa-miR-1825, hsa-miR-5006-3p, hsa-miR-1233-5p, hsa-miR-532-3p, hsa-let-7d-5p, hsa-miR-3619-5p, hsa-miR-330-3p, hsa-miR-6775-3p, hsa-miR-6795-5p, hsa-miR-4755-5p, hsa-miR-6750-3p, hsa-miR-4772-3p, hsa-miR-4747-5p, hsa-miR-4430, hsa-miR-6774-5p, hsa-miR-7854-3p, hsa-miR-890, hsa-miR-6833-3p,
hsa-miR-2116-5p, hsa-miR-4468, hsa-miR-620, hsa-miR-6500-5p, hsa-miR-4802-3p, hsa-miR-3200-3p, hsa-miR-373-3p, hsa-miR-6508-3p, hsa-miR-4803, hsa-miR-4731-5p, hsa-miR-30b-3p, hsa-miR-4733-3p, hsa-miR-4684-5p, hsa-miR-548a-5p, hsa-miR-99a-3p, hsa-miR-4637, hsa-miR-642b-3p, hsa-miR-597-3p, hsa-miR-6762-3p, hsa-miR-3074-5p, hsa-miR-6752-3p, hsa-miR-3173-3p, hsa-miR-548x-5p, hsa-miR-3617-5p, hsa-miR-1180-3p,
hsa-miR-600, hsa-miR-6847-3p, hsa-miR-8084, hsa-miR-1470, hsa-miR-4483, hsa-miR-6778-5p, hsa-miR-4691-5p, hsa-miR-186-3p, hsa-miR-29b-3p, hsa-miR-548z, hsa-miR-128-2-5p, hsa-miR-6801-5p, hsa-miR-30d-3p, hsa-miR-3179, hsa-miR-646, hsa-miR-1255b-2-3p, hsa-miR-638, hsa-miR-183-3p, hsa-miR-193a-3p, hsa-miR-4735-3p, hsa-miR-548av-3p, hsa-miR-6830-5p, hsa-miR-374b-5p, hsa-miR-135b-3p, hsa-miR-4421,
hsa-miR-3927-5p, hsa-miR-3616-5p, hsa-miR-449c-5p, hsa-miR-6722-3p, hsa-miR-6130, hsa-miR-6787-5p, hsa-miR-2053, hsa-miR-3120-3p, hsa-miR-4655-5p, hsa-miR-154-5p, hsa-miR-3191-3p, hsa-miR-3692-3p, hsa-miR-3156-3p, hsa-miR-562, hsa-miR-548ay-3p, hsa-miR-6894-3p, hsa-miR-5692a, hsa-miR-204-3p, hsa-miR-1294, hsa-miR-6715a-3p, hsa-miR-3927-3p, hsa-miR-548az-3p, hsa-miR-3940-5p, hsa-miR-486-3p, hsa-miR-3666,
hsa-miR-8057, hsa-miR-548aq-3p, hsa-miR-6871-5p, hsa-miR-5571-3p, hsa-miR-4643, hsa-miR-4647, hsa-miR-6808-5p, hsa-miR-6501-3p, hsa-miR-6745, hsa-miR-6818-3p, hsa-miR-1249-5p, hsa-miR-4497, hsa-miR-6838-3p, hsa-miR-125b-5p, hsa-miR-4496, hsa-miR-6516-5p, hsa-let-7b-5p, hsa-miR-6787-3p, hsa-miR-520g-5p, hsa-miR-423-3p, hsa-miR-19b-3p, hsa-miR-3150b-3p, hsa-miR-548a-3p, hsa-miR-4291, hsa-miR-6720-5p,
hsa-miR-509-3-5p, hsa-miR-3614-5p, hsa-miR-675-5p, hsa-miR-551b-5p, hsa-miR-6780a-3p, hsa-miR-624-3p, hsa-miR-1278, hsa-miR-5010-3p, hsa-miR-5572, hsa-miR-3976, hsa-miR-92b-3p, hsa-miR-654-3p, hsa-miR-7845-5p, hsa-miR-452-3p, hsa-miR-8070, hsa-miR-556-5p, hsa-miR-711, hsa-miR-6757-3p, hsa-miR-203a-3p, hsa-miR-4303, hsa-miR-6088, hsa-miR-4266, hsa-miR-3139, hsa-miR-642b-5p, hsa-miR-466,
hsa-miR-3126-3p, hsa-miR-130b-5p, hsa-miR-3659, hsa-miR-4307, hsa-miR-302c-3p, hsa-miR-203a-5p, hsa-miR-4685-3p, hsa-miR-502-5p, hsa-miR-10b-3p, hsa-miR-4638-3p, hsa-miR-6740-5p, hsa-miR-664a-3p, hsa-miR-548s, hsa-miR-6806-5p, hsa-miR-1291, hsa-miR-2117, hsa-miR-6515-5p, hsa-miR-6839-3p, hsa-miR-548ae-5p, hsa-miR-29c-5p, hsa-miR-4662a-5p, hsa-miR-6881-3p, hsa-miR-7855-5p, hsa-miR-6511b-5p, hsa-miR-548an,
hsa-miR-338-3p, hsa-miR-595, hsa-miR-3918, hsa-miR-1197, hsa-miR-302d-3p, hsa-miR-6077, hsa-miR-31-5p, hsa-miR-6732-3p, hsa-miR-181b-3p, hsa-miR-4650-5p, hsa-miR-452-5p, hsa-miR-4699-5p, hsa-miR-200a-5p, hsa-miR-7112-3p, hsa-miR-548j-3p, hsa-miR-5704, hsa-miR-2681-5p, hsa-miR-6846-5p, hsa-miR-583, hsa-miR-214-3p, hsa-miR-604, hsa-miR-222-5p, hsa-miR-6878-3p, hsa-miR-6791-3p, hsa-miR-520d-3p
